Organism: Homo sapiens
Source: Enrichr library Rummagene kinases
Set type: gene sets mined from supplementary tables of open-access papers
Resource: https://rummagene.com/

Genes (92):
AGFG2 AKAP9 APOB APOL1 APOL2 AR BMI1 C7 CD1D CD38 CEP290 CERS4 CLEC3B COL7A1 COMMD3-BMI1 CRISPLD2 CYP19A1 DAB1 DUSP2 DYNC1I1 EEF1A2 EFS ENC1 ENPP5 EPHB3
EPHX2 FAM111A FAM171A2 FZD3 GABRA5 GABRE GLIS1 GLYCTK GRB14 GSN H1-3 HOPX IGF2BP1 IGF2BP3 IGSF10 IL17RC IL6 ISM1 ITGA3 KIT KLHL31 LARP6 LEP LRFN4 LRRC4C
MAF MICALL1 MTUS1 MX1 MX2 N4BP2 NCKAP5 OLFML1 PCDH9 PCMTD2 PDE3A PFKL RGS20 RNPEP RUNX1T1 SCN9A SCRN2 SCUBE3 SDK1 SFRP2 SFRP4 SIPA1L1 SLC35A3 SLC7A2 SLCO4C1
SRGN SRSF10 STON2 TAFA2 TBC1D1 TERF1 TGFBR1 TMED7 TMED7-TICAM2 TMEM168 TMEM243 TRIM63 TSPO UTP20 ZNF521 ZNF704 ZRANB2

Gene list: PMC6308911-mmc1.xlsx-ENCODE IR IGH NGH-Unnamed 17 INSR
Study: PMC6308911
